RXRB (retinoid X receptor beta) (part 2 of 2)
Homo sapiens, TFLink, small- and large-scale evidence

Targets, continued:
CAPS2, INAVA, TSN, PLEKHA8, CYTH1, STIM1, CDK13, TEX264, ZNF496, MAEA, LRCH3, ANKMY1, COMMD5, TUBB2A, CNOT8, SPON2, TRIP4, PCGF1, ANKRD62, ANKFY1, MAP3K8, TMEM182, NDST2, SMIM1, SSC4D,
CSNK1A1, DOCK4, SF3B6, PEX12, TBC1D31, PNRC1, R3HDM4, COPS7A, CMC2, IPO8, SLC25A1, PPT2, ATOSB, SAR1A, FBLN1, CYP4F11, FBXO32, GABARAP, PRKCE, ELAVL1, ZNF747, LSM5, AMBP, C8orf33, CLMN,
MYCBP2, ZNF451, LDB1, CALB1, DPH1, LAMTOR5, ZNG1F, TRIB1, UPK2, RPS29, PKMYT1, RPL23, GCC1, PAQR7, MSH3, ZNF230, DNAI1, TINAGL1, RNASET2, ATF7-NPFF, COX4I1, GLP2R, TULP3, RGN, COA1,
GGT1, LIME1, RNASEH2B, CLCN6, AFTPH, C11orf52, CPLX2, ECPAS, METTL2B, CNIH1, SYNJ2BP, LSM4, ATR, PSAT1, LACTB2, ADAT2, PCLAF, PHF1, FAABTP, CCDC88B, DOK6, ERGIC1, EXOC6, PRICKLE4, OCC1,
CRYZ, RRP36, IK, TOR1A, GRB7, COQ2, FKBP3, AAAS, MBNL2, TESK2, ZMYND11, CSNK1G2, SIRT1, ZNF408, INSIG2, FABP1, AKR1C4, OSTM1, TIGD1, VDAC2, UBAC1, TIGIT, SPINT2, GSR, CCAR2,
ZNF843, NECTIN3, HMGB1, SMDT1, ZNF562, ANKRD55, PWP1, UTP23, IFT140, POMP, RANBP3, SP7, ACADM, UNG, PIGM, ACTR6, RNF8, CGN, PRELID3B, ARHGEF37, ARSB, PHOSPHO2, PROCA1, PLPPR1, DNAJC2,
ARHGEF17, ARL6IP5, ATF7IP, C2orf76, UCP2, IER3IP1, PCDH9, EPB41L4B, RALGAPB, MIGA2, ARMC6, WDR74, BCL2L14, EHMT1, PRKCZ, RPL3, SNRPB, NDUFAF5, KLHDC3, COX20, CBS, CDKN3, METTL25, HIPK1, LMTK2,
SAPCD1, ACTL6B, RLIM, PIGQ, NR2F2, NUP50, SLC67A2, IL1B, ABAT, SFRP4, GPHRA, DDX10, PCBD2, TMEM128, CDK1, TMEM39A, PRKCD, ANKRD2, NEK1, BRCA1, HSH2D, AKAP17A, TINF2, FAM185A, KIDINS220,
DGCR8, GINM1, NCBP2AS2, RBSN, WDR24, HSPA5, FUNDC1, RAB3IL1, IFNGR1, DRG1, SEMA6C, KDM7A, GTF2B, SLC24A1, SCYL1, TPPP2, C17orf75, FAM187A, TTC9C, USP34, FPGS, MRPS23, ORMDL3, MGST2, RAB14,
ARHGAP40, CCDC146, BORCS7-ASMT, PTPN4, DENND4B, ZNF593, FEM1C, TENM3, ZSCAN9, FMNL1, ADGRE3, POT1, HSPG2, USP22, ACSM2B, SLC1A5, RHBDD3, IL32, ZFP30, KDM2A, DIP2C-AS1, SMARCC1, RBM5, MBTPS2, ATG101,
AGT, SPRY2, MAG, TLCD1, S100A11, DNAJB11, METTL15, MACF1, SLC31A2, LTBR, CEMIP, LMBR1, AGPAT1, SLC38A7, CPNE6, CEP290, MORF4L2, UXS1, ANKZF1, PXMP2, CYP7B1, COIL, NUP35, OPA3, ABHD13,
IGLV4-69, VWA5B2, GNE, SERPINB1, RARRES2, ATL2, MYSM1, GHDC, TOE1, SYNJ1, AP1G1, ATXN1L, FRG1, UBL3, ANKRD20A4P, SNX11, TXNL4A, EDC3, TIGD2, SAT2, CLN6, SCNN1G, RNF157, EPHB4, REPS1,
TRAPPC2B, MAGOHB, PIP4K2B, STARD4, PAFAH1B1, ADRA2C, TMEM39B, C5orf15, MFGE8, EHD4, VPS13D, GFAP, PPP1R9A, AKR1B10, ZNF226, FOSL2, UBR4, GAREM1, PIF1, MOB1B, EVA1A, C8orf82, RNF208, OXA1L, FDXR,
ZNF563, DCBLD1, PIK3R1, ARHGEF10L, PRND, CEP131, MRPL36, NEK2, HSPA1A, CPSF6, TMEM59L, SHH, MYBPC1, GEMIN7, HSPB1, PCDHB10, ADCK1, RNF10, ZNF594, MZT1, ATP6V1C1, TIMM23B, H1-0, ARGLU1, MICAL2,
ATAD3B, TNS2, SLC34A1, B3GLCT, SUMF2, LATS2, F13B, SMC4, ATIC, DVL1, PICALM, MTFR1L, TMEM179B, CREM, SEPTIN10, GIN1, PCK1, RNGTT, ORC3, JMJD4, TBC1D22A, SCRT1, TCERG1, ZMAT2, CDC42EP1,
APOBEC3D, MMUT, BCL7B, CCNT1, UGT2A3, SCGN, CASTOR2, HNF1A, PHRF1, ZNF706, BRD7, ICE2, CELF1, PSMC2, TMEM87A, SESN2, CACNA1A, PDCD2, ZNF221, YIPF7, NFKBIL1, DDX41, SLC71A1, TADA3, PLS1,
PLEKHA3, DLST, GREB1, BCAT2, MTX3, SREBF2, PDGFB, CAPRIN1, TUT1, DCTD, THADA, PDPK1, STAMBP, RPS15A, NUP188, CACNB3, CHCHD1, HEMK1, ATP2A2, KIAA0586, ADPRS, ANKAR, TMEM242, KRT8, OGFR,
EIF3M, BECN1, PDE6D, MYC, ENTREP3, ACTN1, KLB, PPARGC1B, GATAD2A, ITGB5, PNPLA3, ZNF282, OR4K2, MED8, PTK7, FAAH, SUB1, PRR5, HGD, SH3KBP1, CD68, E4F1, BLOC1S1, NIBAN1, RBM25,
CLPX, NAT8, NAGPA, CD22, WDR70, CYB5R3, NFKBIB, ZNF512B, C5orf24, AKAP8L, RPS6KB2, BRI3, L3MBTL1, ABCC11, ADHFE1, MGAT2, EXT2, MRRF, MPIG6B, BRMS1, RPLP0, WTIP, BRICD5, SH2D3C, ASH2L,
ATP5F1E, TMEM14C, ITPKA, LRCH1, NPR1, PSMD9, CHD1, DPP7, ZNF20, LEO1, SLC27A5, GPATCH8, RDH10, ITGA9, TERF2, MED15, SCARA3, FITM1, LSM7, WTAP, DNAH11, FNTA, TECPR1, RASL10B, KARS1,
TGS1, PLEKHG5, ACTB, TCF19, FAM228B, LRRC15, RFXANK, GORASP2, ARHGAP24, BATF2, HSD11B1L, ISG15, EP400P1, HAVCR1, PLIN4, HPCAL1, NDUFB2, IL1RAP, MIOS, TYW5, PSMC1, FYCO1, CPPED1, LIN28B, KHDRBS3,
SETD5, PRUNE1, GNPTG, BRIP1, MACROH2A1, ZNF26, RAB17, LGALS1, TYW3, HNRNPD, CAMK1, CRYZL1, YDJC, TTC1, GNPNAT1, IQGAP1, APMAP, TEDC2, UBTF, VHL, SH3PXD2A, FOXA3, TDRD10, C1orf167, TOGARAM2,
HP, CACNA1D, FBXW7, AFM, NAPA, BRI3BP, WDR90, FXYD2, CEP128, MRAS, CEACAM1, KCTD14, ADAP2, ZNF385A, SLC35C1, SELENOF, PUM2, DNAH2, POLDIP3, ATP5F1B, CDIP1, PLCB1, UBALD2, CD46, METTL21A,
BACE1, HMGN3, CFAP97, SCUBE1, MTF2, PSPC1, RNF14, CA10, CCDC83, CFAP69, AMACR, ATP6V0E2, G6PC3, NT5M, CREB3, ALCAM, NCMAP, ACTR5, CCNB3, SCAMP3, STYK1, NOP58, RMDN1, GPX2, MAOA,
USP3, NAA10, PCBP1, PPRC1, INSYN1, TFE3, FAIM, NHLRC4, ABHD6, SPAST, FBXW8, GLB1L, TMEM175, AP2B1, CDK9, NAB2, EPS8L2, TCP1, GLRA2, ADAT1, ERMAP, GHRL, CPNE8, DELE1, ANAPC1,
PPP6R3, NOTCH2NLA, HMGCS2, KIF1B, PRDM10, GSTM3, PPWD1, LASP1, PPP2R1B, RAD9A, BORCS5, NPPB, GUSB, LRIG1, CIMIP5, PHF23, MTIF3, ACTR3, NUDT8, PRRC2C, EVA1B, POLD4, GYG2, NHLRC1, BBS1,
MED27, C1QBP, ADAP1, C22orf46P, PARN, GHITM, TMEM144, TNFSF13, NAMPT, JADE1, USPL1, PFDN2, SH3BP4, BABAM1, ZNRF1, YIPF2, CDC16, BRME1, CIB4, TMEM51, KLLN, MTLN, PTRH1, POU2AF3, TIPARP,
LGR6, HEXB, ATP6V0A2, SLC5A10, GRPEL1, NEU3, COPS8, CASZ1, ZC3H10, SNX30, KGD4, SRSF6, SNX31, TSPAN7, CDV3, SNRPA1, TPM4, EPB41, TBC1D8, GRK6, MTA1, ROGDI, ADD1, SLC9A5, IKBKG,
ISLR2, CBFA2T2, ANGEL1, MAIP1, THG1L, COQ4, EEF1B2, DLX2, MET, MEMO1, LAMC1, PPP3R1, USP2, RPRD1B, ENDOG, MIX23, MYL6B, VAT1, NOAZFP, SCG2, THUMPD3, NANS, ASCC2, WIPF2, ZSCAN12,
WDR12, MRPL3, VPS72, WNT2B, ZSCAN16, GTPBP4, LRP12, IL5, LHFPL5, UBE2B, GTPBP2, FAM47E, KBTBD7, SH2D3A, TMEM102, METAP1D, SMAD6, RAB7A, SNF8, ITLN2, HECTD1, MKS1, ABHD17A, IFI35, SNX13,
AP5M1, CSPP1, H2AC11, CCDC66, ODR4, WASHC5, TMEM8B, ZAP70, PIK3IP1, COPA, GALK2, SDHB, ABCB10, UBE4A, FBXO27, SELENOI, SYN1, CALM2, ITIH2, THAP5, ACP1, LANCL1, ZC3H18, NCAPG2, PSMD4,
XPO1, COL2A1, HAGH, NUF2, HERPUD1, SLC22A9, FLYWCH2, SDCBP, PPM1G, IL13RA1, MICOS10-NBL1, SAXO5, GOSR2, SGTA, ABLIM1, TSNAX-DISC1, ATP6V0B, OBSCN-AS1, TAGLN2, C1orf56, C2orf92, UNC93B1, C12orf43, GALNT17, TFPI,
SLC44A1, PPP1R15B, CEP170B, TUBA1B, M6PR, CCDC144NL, COG2, FPR1, POLG, CARS2, TMEM150B, NSA2, BARHL1, MUS81, A2M, MTHFS, RUSC1, MPZL2, ZNF184, CARS1, FAM110A, KCNH6, NPC2, BBC3, SPINDOC,
ARRDC2, SRSF9, NANOGP8, ZNF84, KRCC1, EFHC1, USF2, MTAP, UBQLN4, SP140L, ZNF461, FAM241A, DDX18, ESYT1, CDK12, CLUH, FBXO46, SP5, XPC, HUS1, CUL9, CLU, RUSF1, IRF2BP1, TTF1,
TSC22D1, DRC10, ZC3H13, VIL1, RFC1, SNAP23, S100A2, ZBTB34, RANBP9, BCL6, POP4, PKD2, APOC1, ACSL3, PTK2B, FCHSD2, NODAL, RBM28, TICAM1, SRGAP2, TALDO1, GIGYF2, BCAT1, RPS19BP1, SYT7,
ACBD7, SMIM20, CTIF, MARCHF2, GATAD2B, PITX1, TMA16, ZNF839, SYT4, BCR, AKNAD1, SLU7, TGFBR2, RBKS, GLUL, MYO15A, SDC4, ZNF354B, NDOR1, PPP2R1A, PSMA6, TTC33, RNF41, SMIM14, SFI1,
GNPDA1, ZNF14, COL4A3, PALMD, PSMA7, POLE2, GPR108, DTX4, SACS, PCCB, BORA, ELOVL2, NID1, KCNC4, AKR1C2, CYP2D6, YIPF6, PPEF1, FDFT1, CIBAR1, SKIL, NR2F1, ELN, CCNI, ABHD12,
ZCRB1, S100P, PON2, RAB5IF, PSME4, PSMG2, CPTP, MND1, MRPL41, TRGV1, ZBTB11, FOXA2, TAOK3, ERRFI1, DENND2D, MLLT3, C6orf120, NAE1, MSTO1, UHRF2, MT1E, INPP5A, CABIN1, PAPLN, SLC25A42,
POLR2J, FBXW2, NEK4, MYO15B, TTC7A, SPTAN1, MEIOB, CTPS2, LMBRD1, BCL6B, CETN2, ALYREF, DNAJC25-GNG10, MAN2A2, LTB4R2, FAM107B, IER5L, LYPLA2, SIRT2, ACACA, CADM2, CHD6, CYRIB, CDC20, TMEM38A,
MDH2, DDX21, C1orf35, SLC17A2, PHB1, PDE5A, CHRNA4, CNST, MSANTD2, VWCE, MRPS2, MLLT6, EML3, HLA-F, CENPS, KIF22, FBXL5, UCHL5, PLEKHA7, IP6K2, LRRC71, FASTKD4, QTRT2, ZC2HC1C, CISH,
VPS35L, GXYLT1, NCK1, ZNF17, ZNF394, PRKACA, PSD4, TMEM179, COTL1, DNER, GTF3C1, MPPE1, PDE11A, CAB39, RWDD2A, COX16, HOXA6, CDADC1, CREBL2, PIGH, TMCC3, CHD8, MAK16, SMIM29, CNIH2,
ISYNA1, EYS, SIGIRR, INKA1, HNRNPUL2, NFKBIA, OCRL, CWC25, SERPINB8, HIVEP3, CENPU, POLR3C, CCNF, CHD9, EXOC2, NR0B2, CST5, PTAR1, NFYB, AGRN, NEU4, DCDC2, CYFIP1, ORM2, TMEM86B,
STEAP2, MED17, SMAGP, ZNF556, MVP, GRAMD2B, ITCH, SYT8, SHCBP1, LAMP2, GFI1, HMGN4, ZCCHC9, OXSR1, TOGARAM1, PIEZO1, FSD1L, CPE, ANKRD13D, MTUS1, SLC2A4, C7orf25, IFIT3, OSBPL8, DIP2C,
RSPH10B, RNF144B, CYP2E1, ZNF790, PRKAB1, CFAP46, TARS2, HIPK2, ZER1, UAP1, FA2H, AGPAT3, UTP25, LMAN1L, NAALAD2, RPL15, ZNF398, FAM227B, RUFY1, LOX, APOH, ZBTB14, LRRC27, KCTD3, TLCD3B,
VSNL1, ZFP1, METTL4, POLR1C, FBLIM1, PIGG, HSBP1, TLK2, ESYT3, PPA2, AJAP1, ACTR3C, BMP4, CPSF1, CYB5R5, WDR4, UBE3B, ACVR1, ATG5, UPP2, RPL31, SCLY, TZMP1, IL18R1, RPN1,
MAST3, ZNF350, ATOX1, IFITM2, CHN2, PLA2G2E, SRSF4, PEX11B, PSMD12, MPND, MAMSTR, MRPL51, RFC2, GFM2, APOE, IFT122, RNF139, PSMC4, ZC3H12A, ZBTB6, UBE2L3, MRPL44, SART1, FAM237A, CFHR4,
WIPI1, CARD10, DBP, GIPR, ACOT6, ABHD5, ITGB3, A1BG, RAC3, SAMD14, ADRM1, CRIM1, DEPDC5, ATRN, CEP57, TMEM212, SLC25A25, UBB, RBBP4, NME4, TGM2, DENND3, FGD4, C3, GDF9,
CEP83, IFTAP, RPL34, ACAD10, STAM2, CEBPZ, ABCA10, MCOLN1, PPIL6, PLEKHG6, PWWP2B, DOK4, SIDT2, GET4, CFAP410, RPL10, WDFY2, SPTLC1, NBAS, ZNF268, PDZD9, CTDNEP1, SNAP47, LTAP1, ZC3H3,
ZNF761, STAR, ING1, ACOX3, RSPH10B2, FTL, ECH1, ORC4, ZNF181, CARINH, ZNF248, CDC5L, SEC13, NFAT5, CXCL17, RRP1B, SYNRG, EXD2, GOLGA5, PGM3, SMARCC2, IDE, PLK3, UBE2G1, CD63,
GNG4, PHKG1, SCAMP5, TP53TG5, DTL, PER2, EPN1, SINHCAF, GRIN1, UBL7, TWNK, MTTP, TXNRD2, JMY, RTKN2, TRIM26, TTI2, SSR1, PIP5KL1, AQP7, PRDM16, ACY1, POLR2C, SHISA5, CSTF3,
ENPP1, ZGPAT, METTL8, FBXO21, WDR46, ZNF670-ZNF695, TVP23B, PFDN4, CATSPER4, ZNF490, PIGT, IL12A, DNAAF11, ZNF891, GCNT3, HIGD2A, BAZ2A, UBE2N, ITIH1, MGAT1, BPIFB2, CEBPB, YPEL3, INTS9, TRNAU1AP,
RAP2B, MRPL35, GRPEL2, PARP1, RUNX1, CASP4, KIF2C, STKLD1, DCBLD2, HOOK1, ATN1, GFER, CHAMP1, PRDM11, HAAO, MMEL1, NISCH, ATG9A, PSMD6, ITGB7, ONECUT2, TDRD7, TIMM22, CDK5RAP1, EEF1AKMT2,
FCMR, PFKFB3, AARS1, TRMT13, HPF1, TRPC4AP, MED16, CCDC142, ITSN1, CCDC134, CNOT10, METTL16, SLC19A1, ZNF138, CCAR1, MED9, RPL28, MRM2, DCHS2, UQCC1, NR6A1, ADAM17, SHLD2, SCNN1D, CDC42EP2,
PIGK, RCOR2, IFT56, NDUFAB1, ALDH5A1, KDELR1, CHST15, SLC71A3P, IDH3B, IGLV6-57, DUSP10, IGSF23, IGDCC3, TCEANC, CHID1, COL27A1, TRMT44, AFG1L, FBXO38, ZFHX2, ZNF169, SCGB2B2, LRRC41, QTRT1, FOXQ1,
VTA1, GLYR1, ANGPTL1, CDK19, WIPI2, HSPA8, SMG7, CCNJ, BUB1B, ZNF117, SLC19A2, SHANK2, ATP6V1G2-DDX39B, TAB1, MECR, RAB30, PHF20, C4BPA, RPL6, ZFP36, UBE2J2, DCP2, MCFD2, PC, NSUN4,
PRRT1, RHOJ, NRL, MRPS28, NUDCD2, PGAP1, UBA5, ATP7B, HMBOX1, GPT, GRM1, TEX12, MYOM3, MATCAP1, TRIM28, APOL2, NBEAL2, ZNF606, GAN, SGK1, PURA, MAPK11, ARHGAP19, NELFE, VGF,
MTCH1, KHNYN, U2SURP, DMTN, ARHGEF16, NME2, EIF4G1, ACOT2, PAAT, FSIP2, TET2, DNAAF5, SRD5A3, HMGCS1, DOP1B, EEA1, MTRF1L, CLASP2, DHRS12, NCR3LG1, YOD1, SRI, ARHGAP23, VPS37D, HCFC1R1,
EEF2KMT, TERT, LRRC8A, G6PC1, GRIFIN, NGRN, MYCBPAP, NSL1, SLCO2A1, HDDC3, CSRNP2, LRP11, FAF1, STIP1, DUSP6, STAT6, ASL, MRPL37, FOSL1, ZNF76, XRCC1, AMBRA1, TPRN, MTHFD1L, SPG11,
NDUFV2, PPP4C, DPH5, CSNK2A1, ST6GALNAC6, MAP3K13, AZIN1, MTCL2, ZCWPW2, KLHL2, DENND4A, DHRS2, TSNAX, PALM2AKAP2, ZNF397, MBNL1, CADPS2, VNN3P, UFC1, CRKL, NOP14, NEURL2, POU6F1, POM121L2, NUCKS1,
PLBD2, ANKRD13A, QTMAN, NIPSNAP1, PYURF, KPNB1, CDKL3, PROCR, GRIN2A, SYT5, CYP17A1, PIGU, AVIL, C1QTNF1, MCAT, PANK1, TTLL6, PCDHB16, BPIFB1, ZNF780B, TSEN2, SERPINA7, NDC80, TMEM216, UVSSA,
TMEM230, FYN, KIF21B, LDLRAD4, GPN1, CYP7A1, LAPTM4B, WRNIP1, HIRA, STEAP1, SPTBN1, SELENOH, EAPP, ARPC5L, RCL1, MMP15, GPN2, AASDH, GPATCH3, CHMP2A, STAP2, DBI, ZSWIM4, B3GNT2, FDXACB1,
C19orf73, PRSS27, EDAR, IGF2BP2, SDF4, EPM2A, AUNIP, ARL6IP1, APOBEC1, CELSR1, ASIC3, LRRC49, CCDC88A, ZC3H6, NOTUM, SLC3A2, GTF3C5, SFXN3, CLK4, ARNT, ZNF786, BAP1, FCHO1, HTR1A, SMARCD2,
SPIN3, PTPRU, UBP1, MAPK6, AFP, UNC79, HRC, ARHGAP29, PHAX, UROD, SLC38A11, VPS52, CRYBG1, ZFP62, HCN3, TMEM91, H2AC14, PLCXD1, PRPF18, SORBS2, CTPS1, PASK, TM2D3, SMIM12, KBTBD6,
NF1, SERPINA5, DHCR7, SEPTIN8, RDH14, RPL11, COL9A2, NONO, ITGB1, PPARD, UBASH3B, SLC25A13, P2RX7, SLC39A7, PAFAH2, PLXNB3, DHRS7, RPS19, SCG5, GABRE, HMGXB3, ARHGAP45, GTPBP3, SEPTIN9, EFL1,
TDP1, DDX19B, DDB2, HINFP, SPPL2B, ROCK2, SLC39A13, ARAP1, TMEM106C, SYTL1, MRPS11, SRP19, THOC1, SCP2, ISOC1, CADM1, ARMC7, FXN, MRPL14, RPGRIP1L, DAZAP1, TPST1, CD8A, PHKG2, CLASP1,
TRIM25, AFG3L2, ABHD14A-ACY1, DST, TRIM33, ROM1, COG8, KMT5B, WDR5B, AARS2, ERLEC1, AKAP8, CCDC57, MEX3C, DDC, TACC3, CD274, CAMTA1, P4HA1, NECAP1, PDZD7, SPIRE2, RIOX1, EIF4G3, PODXL2,
TIMM23, KRTAP5-7, POGK, ANKRD65, FGFR4, ABLIM3, TMPRSS9, GPX1, FKTN, DRAP1, PISD, UBC, CEL, MXI1, PRPF3, PPP1R3E, TMED3, PEX11G, EXOC3L1, PWWP3A, MEX3B, C1S, SLC12A1, NDUFB10, PPOX,
CNOT12, SULT1A2, SERPINA1, EXD1, ADPRHL1, POC1A, ACBD5, KRTDAP, RBM34, DTNB, GCH1, ALDH6A1, HSPE1-MOB4, CWF19L1, TMPRSS6, GRK3, ARHGEF2, STMP1, PIPOX, FAM53C, SOX7, USP47, LRP4, LARGE2, BRD9,
HDAC7, SHFL, CEP104, ETFBKMT, CBR4, PRKAG1, C18orf21, GDPGP1, CST9, MLST8, IL11RA, HADHB, C11orf24, ZC3HAV1L, ERBB2, FAHD1, RAB18, REG4, EEF2K, HHATL, RIOK3, HAUS6, EPB41L5, ASXL2, RAB26,
MAN1A1, ZNF579, DMAC2, PHKB, SUN2, OSER1, TADA1, CEP78, TBC1D17, PLOD3, XXYLT1, ADAM11, METTL6, PHAF1, PIGBOS1, N4BP2L1, UPK3BL1, TET1, MBLAC2, ATXN7L2, QTGAL, NPDC1, TRPM4, KAT2A, GPN3,
OSBPL6, CHP1, ZNF70, SLC13A3, RTBDN, OSBPL9, SPHK2, CFAP126, CPLANE2, HS2ST1, MAD2L2, IDH2, SESN1, FAM162A, MRPL58, SAMD4A, PLEKHA2, BRAP, ITM2C, SNRPG, PITPNM1, TOM1, CCDC9, UBE2Q1, HNRNPL,
CYBC1, ALAD, ALKBH3, POU4F1, ITGAV, SH3BGRL2, TMTC3, DMD, FLVCR1, TBC1D8B, INHBE, LRRIQ3, INO80C, AHDC1, RPS20, MCM6, LDHA, PFKFB4, DNAJB12, ISG20L2, TMEM167B, PCNA, AGAP3, EIF4EBP2, FBXL12,
GATC, TBP, TSLIG3A, DNM1L, SEH1L, NDFIP2, GNPDA2, MAD1L1, AIFM3, PHLPP1, RAP1GAP, TMC7, NNMT, HSD17B4, LIG4, APPL2, UGT2B10, DDR1, SOCS6, KAT7, FBXL17, TNNI3K, MIDN, CHMP4C, SMAD4,
TMC8, ZNF354A, IFITM3, CCNG1, SLC25A39, LMF2, DFFB, STRADB, RBMX, AEBP2, CDC25B, PAM16, RASAL2, MAP2K3, CIMIP2B, ACSF2, NUB1, RNF123, ABCD4, TOR4A, GINS3, RALY, CYB5D2, CHLSN, CMTM4,
AP3D1, LRPAP1, ISY1, JAGN1, YBX2, PPP2R5C, JAG1, ZMYND12, POLR1H, CHST8, PYCR1, FLVCR2, DNTTIP2, NPHS1, GRSF1, ACADSB, CCR10, EPHX1, ABCA7, SURF1, AFMID, TAF8, CIAO3, FHL3, PCBP4,
ANKRD17, PTCH1, MORF4L1, PLXND1, ATAD3A, HSCB, IQCH, SAMD4B, TMEM267, COQ5, MYORG, NOMO2, CRACR2B, PSPH, CDR2, TMX3, ALB, FSD1, TUBB3, ZDHHC11, CIDEC, HMGXB4, ATG12, TMEM232, PRLHR,
INTS11, LGR4, ACAA2, TMT1A, CDK4, TM7SF2, THOC2, CLNS1A, C9orf72, SRGAP3, KDM4C, FMNL3, SMIM30, POM121C, SDHAF3, RRP1, CIROZ, AOPEP, MTFP1, B3GALT6, ZNF441, SACK1D, MRPL22, PPP2R5B, LRRC28,
EXOC3, RBCK1, SCG3, PSMC3IP, HAX1, EML2, AMD1, ELFN1, NKRF, SERTAD2, TOB1, HNRNPLL, CCDC68, NEMP2, NDE1, EHD1, NLRP12, SYNGR3, FLAD1, PAGR1, MRPL55, SLC25A35, ANKRD46, CSNK1E, IKZF3,
SLF2, XPOT, SELENOO, EPPK1, VAMP8, PIH1D1, GINS4, TMC6, PDF, C18orf54, TBC1D2, RMDN3, CBLL1, NR1H3, CEP55, HK2, OSBPL7, DNAL1, ZSWIM3, HDAC11, THAP12, AFG2B, ETF1, EMILIN2, VRK2,
GFI1B, CD300LG, ADAT3, ARL14EP, NCAPH2, PTGES2, PRSS12, TFF3, MIEF2, ATPAF1, ZNF572, PIAS1, SEC62, EHHADH, SENP5, TRIB3, TGIF2, DENND10, HMGCL, UBALD1, BMAL1, TJAP1, VEZF1, LRRC47, ZNF846,
STAT4, KNTC1, PTMA, TCF7, PLXNB1, POMT1, CRIPAK, SOS2, PRIMPOL, B4GALT2, CLINT1, KIF1C, CIPC, TEX10, LTA4H, G3BP2, RABL2B, SCAP, TOMM34, E2F1, ATF7IP2, CDKL4, SENP6, CENPQ, ADGRA3,
MSL1, ZNF3, MAST4, COA6, ZBTB7B, DACT3, EIF5B, HADHA, GTSE1, SLC2A3, METTL3, ALOXE3, CHMP1B, SMAD5, AXIN2, TCF12, OAT, MSRB1, VSIG10, CERS2, SAXO2, MLF2, TNPO3, GPRC5C, TEX30,
GRAMD1A, FAH, CDC27, TTC39C, ZNF549, BLOC1S5, SH3BP2, SVOP, TRIP12, CSNK1G1, LLPH, ZFR2, SLC38A12, FOXJ3, FARP1, KLHDC4, ATP5MG, SLC25A33, VAX2, SAXO1, RND1, ARPC4-TTLL3, FILIP1L, IGFBP3, PRPF19,
DPM2, MSANTD3, MOB3C, ETV2, CIMIP2C, VARS2, NR2C2, PTCD1, SREK1IP1, MCRIP2, FOXO4, RNF40, AP1M2, OBSCN, RCHY1, SLC67A1, NAT10, CA8, GADD45B, STXBP4, SNURF, PPIA, ARHGEF12, ZC3H7A, ITGAL,
PRMT7, KCNK12, CEP63, SRRD, KIFC3, ANP32B, EIF5A, HSP90AA1, SEZ6, CYP4F3, NOL4L, APP, DAPK2, HEY2, SIRAL1, ARID3B, ATAD5, NFIL3, RPE, MDM4, RNF207, TEAD1, RGS3, LPIN1, RB1CC1,
VEGFA, ING4, GBA2, JPT1, RLF, LRRD1, HNRNPH2, SKIC8, KCTD6, RARA, ZNF19, SULT6B1, IL40, PURG, DAPK3, SMU1, MYO1A, DKK2, NDUFC2, HDAC2, GPX4, DMAP1, MAML2, NINJ1, PMS2,
CEP57L1, INSR, CFAP52, TRIM41, COMMD4, HEG1, SOX6, AEN, SLCO4C1, ZNG1E, SNX10, CTU2, HOXC10, CASD1, DAB2IP, TFIP11, WSB1, NDRG2, HBP1, RPS6KB1, MAP3K9, UBE2D3, MRPL1, DEF6, SPPL3,
RPL18A, VAC14, P2RX5, GZF1, TMTC2, DSTN, SPIDR, ZNF333, KAT6B, NET1, USP9X, HSPBAP1, PECAM1, DEXI, ZDHHC18, RNF24, RNFT1, GPRC5A, EPS8L3, SEMA4C, PPFIA3, SUN3, TPD52L1, AP4B1, THUMPD1,
STARD6, CTSA, SPCS2, RAB3GAP2, PIP5K1B, TPPP, CAVIN2, UBR1, R3HCC1L, PCNX4, NDUFS2, SNX27, HAUS5, ZKSCAN4, TIMM13, CCNC, MRPL45, KIF2A, NTAQ1, CCDC25, FIS1, STK33, NOS3, FOS, PRTG,
SPHK1, COL9A3, RPL9, AHRR, EFTUD2, CFAP20, COA5, USP30, YAF2, VPS26B, PXDC1, SLC7A7, RASSF5, POTEF, HMMR, SNX1, ZKSCAN7, AOX1, DDX51, RRP12, TFRC, MKKS, ACSL5, MKNK1, PNPLA8,
SLC7A6, MTFR2, STS, ENDOV, AGK, SLC28A1, CSF3, IFT46, ACAT2, CNTN2, UBE2Z, MGAT5, TFEB, STAG1, TMCO6, HOXC9, PIM1, IGF2BP1, TMEM181, CHEK2, FLOT2, HELB, KLF11, HMGA1, CACUL1,
CFAP57, OSMR, ZNF570, LGMN, STAT2, ZNF707, ISL2, SLCO4A1, MRPS17, FN1, NSD3, MC3R, HRG, SMYD5, HES1, CLMP, MLLT1, DISC1, SGSM2, PCED1A, DPH7, MEIS1, FKBP9, PIDD1, LIN7C,
FCHO2, SLC6A6, BLMH, NME1, UBE2G2, SYNGR2, RNF7, YKT6, NFIB, PRDX4, ZFYVE26, CPT2, TMEM41A, RPS6, DSTYK, OSBPL10, CADPS, CDC42, DPF2, CALM1, ESS2, SREBF1, ATP13A2, ZBED8L, MAPDA,
LRRC4C, SHLD3, RTEL1-TNFRSF6B, ZNF71, EPHA1, TEX48, SLC30A10, GNAS, KRABD2, ATAT1, HOMEZ, ATP6AP2, CCNA2, ADM, MPRIP, GABBR1, UBE2T, ASNSD1, NCBP2, SYMPK, MRPL18, TMT1B, SOX9, GAS2, KATNB1,
KIF11, ZNF697, SNRNP27, NCOA7, IWS1, HS3ST5, LRRC8D, CD276, MIB1, LAMA1, PET100, PLPP6, MTERF3, NUP43, LMNA, SDK2, DDX59, HNRNPF, KIF12, FAT3, DECR2, CNIH4, ABCD3, ADH6, TRIM23,
MEST, RARS1, RASD1, TRMT6, EMC8, FBXL18, IBA57, NOP16, MCF2L, CNOT6L, RPS18, DAP3, PLXDC1, COG1, SLC25A6, KCTD19, ABHD17B, AGBL5, ARMH2, ZZEF1, BDH2, ARB2A, THPO, ZCCHC4, RMND1,
NDUFA12, PIGC, SEMA6A, STAT1, JUNB, PCYT1A, ABHD14A, UNKL, ANKRD54, SEC24C, KLHL21, SERPINA6, RRP7A, NSG2, PTGR1, ZFAND6, KPNA5, ARMH3, TIMM10, PPP6C, ZNF575, ST3GAL6, MAGOH, PDGFC, ANP32E,
CA5A, STEAP1B, FERMT1, EFR3A, ANKIB1, BLVRA, TUBA1C, CFAP418, PDXK, LAMB2, GDI2, RMC1, MOV10L1, AGO2, LCN15, SLC35A3, DRD3, POLR3D, SEC24A, SENP8, PAXBP1, TOP3B, SPRYD4, TRMT1L, NKPD1,
HTT, QSOX2, POLR2J3, CA2, C14orf93, ZBTB26, SLBP, SNX14, EXTL3, FGA, ALDOC, SURF6, SYNJ2, LRSAM1, ZNF770, CCL15, TSKU, FAM227A, EPHA3, AIG1, ZBTB45, MMP11, GOLGA8A, TMEM98, TEX38,
ART4, ARHGEF1, DDX46, SQSTM1, RNF115, SRRM3, MAPK8IP2, GMDS, CDS2, MRPL40, PHOSPHO1, GK, SLC25A18, MOCOS, TNFAIP2, ARL8B, TMEM120B, SEC16A, CHRAC1, MARCKSL1, ABCC3, S100PBP, EMC3, RAP1GAP2, PTPRN,
CSK, INTS12, EIF2AK4, PLEKHF2, ACSF3, MALSU1, E2F3, GSTO2, PIM3, PTPRS, NKX2-1, WDR91, TP53INP2, STN1, EPCAM, CCDC144A, WHAMM, SANBR, ARL14EPL, KRAS, LARS1, C11orf91, RNF145, PTDSS1, ZSCAN25,
CDKN1A, ANO8, STXBP1, CLK3, IRF2BPL, XRN1, ARRB1, APOBEC3G, TMEM263, FAM135A, CCDC92, UBE2F-SCLY, DUSP16, IFT81, ACADS, KDM8, RHBDF1, SPAG8, FUT5, CYBA, HACE1, PPIP5K2, ATP6V1B2, RNF11, KREMEN1,
CDIPT, MEA1, TSR1, TFF1, ASPSCR1, SLC4A7, MISFA, MEIS2, NAPG, VGLL4, AKTIP, BHLHE40, TOM1L2, TOR2A, KCNQ2, MYO18A, PTK2, TOMM6, NOXA1, INHA, ACSL1, SLC38A2, RNASE4, ASB3, HSPA1L,
BZW1, LAMTOR2, ALG5, EPRS1, SRFBP1, ZNF627, RELL1, CYGB, CPSF3, PSMB1, FASTKD3, TSPAN8, PIGW, H3C15, CRHR1, EME2, PLOD2, CDC42SE1, SLC39A11, ATG14, PLEKHH1, SNX25, HERC1, NDST1, EFCAB12,
ZNF148, SLC22A23, NXF1, SMYD4, USP9Y, CWF19L2, NEURL3, FKBP1A, RDH5, MFN1, LIN52, POC1B, ZNF500, CSNK1G3, ARSF, C18orf32, TRAM1, MAP3K6, DNM3, TRIP13, OPLAH, GARNL3, FIRRM, TRIM24, SULT2B1,
DLC1, SPAG16, BTBD19, PSMD14, LETMD1, LATS1, FNDC3A, NUS1, JAML, TRAF7, SLC39A14, KRIT1, SIPA1L3, EIF3J, TAF2, ZNF646, LIPC, ATP2B4, SPCS1, PLIN2, AK6, CBY1, TASOR2, CERS6, BMS1,
SPACA6, PPP2CB, KIAA0232, CCNDBP1, TRIM47, PELP1, TAF5, PRKCSH, FZD5, METTL5, SAE1, KLHDC10, TRPV3, VMP1, SLX9, PLAT, USP8, MOB1A, EFNA1, PIK3AP1, SMARCA4, PKIB, UQCC3, PCID2, LRP10,
MINDY3, EGLN2, LZTS3, MRPS31, ZNF280A, SSBP3, NMBR, SKP2, SPOCK2, ZBTB21, BNIP3L, ACAA1, THTPA, NR1D1, MYLK4, ZNF101, RPS17, CFAP119, BCL9L, ZNF7, TFR2, ARID2, LIMCH1, CCDC125, WDR55,
WDR36, CT62, RBM4B, PTPRM, TCEA1, NELFA, P2RX4, CDK5RAP2, HNRNPUL2-BSCL2, SUPT3H, ZBTB10, PIKFYVE, PINX1, LRRC75B, GNB1, CNOT2, RBP4, ELP5, H2AC21, RBM45, CTNNB1, SPMIP10, GADD45A, UQCC5, NKAP,
MRPS33, SQLE, WDTC1, PAN3, TYSND1, EIF4A3, CCT3, TRMT61A, FBXO48, ITPR1, MASP1, TBK1, ATG10, PRKCQ, GSKIP, NLRP14, TRAPPC2L, SACM1L, UBAP2L, IRF2, SMPD1, GID4, CDK2AP1, SRSF2, CIAO1,
PSMD3, SOS1, PPFIBP2, SLC30A5, TPR, UGP2, CCDC86, GMPS, FASTKD5, ALKBH1, POLR2A, RAD51C, SLC39A3, PARP16, UMPS, MYO19, LETM1, FAM117B, STK32C, SLC2A8, POLI, SLC51B, GNB5, SUPT4H1, HDAC8,
F12, BPNT2, CFI, CIROP, TMEM234, ZNHIT3, TIE1, TRAF2, SSBP4, TNS3, KPNA3, TDP2, ZKSCAN2, ADCY9, RNF19B, SPACA5, ADCY10, HACL2, SLC39A4, CAT, FCF1, MAPKAPK3, STK25, KAT8, ERV3-1,
MRPL46, EIF6, CAPN10, TUT7, NBPF12, ASGR1, RPS27, TARS3, STK17A, SFPQ, IQCN, CPB2, SLC25A16, PAFAH1B2, DYNC2I2, C9orf85, NES, CDK5RAP3, APOL1, CHST13, EIF5, SPEN, TRAPPC4, PSG8, USP24,
VWA2, NOCT, APOC2, ORC1, NRIP3, PPP2R3B, PYGB, RBPJ, PMF1, UGT2B7, USP7, VAMP7, ID2, PGBD5, CSTPP1, WDR82, FGGY, DNPEP, CASP8, KRTAP3-1, NUDC, ZCCHC2, JADE2, CEP112, RBBP8,
TRIM69, HINT3, BBIP1, PACRGL, CIT, PHB2, AP3S1, PAFAH1B3, NDUFAF7, FICD, SRP72, FANCC, CDPF1, COQ8A, ETV6, FAAP24, PSMB7, CMTM8, AGFG2, SRRT, GPX3, PDSS1, ANXA5, RBBP6, CENPB,
FBXO28, TRMT1, SPACA9, KDM4B, IPO4, KBTBD2, HNRNPAB, SLC7A5, NME6, POLD3, IRF2BP2, SASS6, ETFDH, SPRING, MRTO4, SORT1, SH2B3, KYNU, XRRA1, DENND2B, PLA2G4B, CFL2, ZNF12, SLC6A12, TIMM10B,
FKRP, CEP120, RTCA, USP38, TIMM8B, B4GALNT1, RPL19, AMPD2, TIGD6, SAFB2, SETBP1, MAML3, NBPF11, VPS18, ABHD3, DIDO1, TMEM132A, GSDMD, CEP19, JSRP1, DONSON, KHDRBS1, SPNS1, ATF6, SHF,
H2BC15, HOXA5, ZNF879, CLK2, SCFD1, ADAM10, ABCA3, DENND1C, MRPS18C, TRAF6, CPOX, TVP23C, TMEM126A, PIK3C2B, CHMP6, TAF12, WDR59, EIF2D, BMI1, NEK11, PSMG4, RFK, BIVM, NAGS, CYP3A43,
RNF166, SLC25A23, HMOX2, GOLGA2, CLDN7, AKAP19, FBXO24, SUV39H2, NOMO3, PCDHB2, SLC1A4, CCDC106, ABHD18, CEP295, MYDGF, HRH3, ABCB7, CCDC69, ANKRD24, MASP2, ALPK2, TSSK3, MFAP3L, PARP12, CATSPERG,
SNX4, AP4E1, DDX42, XBP1, FBXO4, SLC17A1, RPSA, DEGS1, ADAM28, CBLN2, AURKA, FBLL1, TRPC7, SLC22A10, SIAH2, AKT1S1, CNOT6, CCDC107, CFAP54, SOCS2, CDK18, TRABD2A, CTDSP2, MARF1, SVBP,
SLC7A11, KLHDC8A, SARM1, NCBP3, ARMCX5, TMEM250, CYP4A11, GPCPD1, CNTRL, ELMOD3, TAF9, CUEDC2, SERGEF, PYGM, DCLRE1B, HIF1AN, EXTL1, GPBP1L1, ATXN7L3B, YME1L1, MAP4K2, IFT38, TRIM67, SERTAD3, BAIAP2,
LARS2, GARS1, ZHX1-C8orf76, NDUFA2, STXBP3, CARD8, NR2F6, MZT2A, TMEM14A, DDX56, SMG1, PEX6, FCGR2A, YWHAZ, DCP1A, SLC50A1, BCL2L11, C5orf47, POGZ, RBPMS, PRSS36, SUPT20H, KIF15, ATXN7L3, LSG1,
ICE1, TRIAP1, NIT1, SF3B5, GGCT, RAB8A, TTC21B, FLT3LG, PPP1CC, FIZ1, FGG, HPRT1, NOA1, TTC17, RRBP1, DCTN2, BCAP31, LAMC3, NGEF, MFSD11, PTP4A2, DCAKD, FCGRT, IPO9, HNRNPR,
PDCD2L, SLC25A36, HNRNPDL, POLR2E, TBC1D16, BRSK2, SLC25A3, TAF4, RABEP2, APOC3, UVRAG, ACSS2, DUSP9, ZNF596, PRXL2B, PREP, TPRKB, SCAF11, SH2D4A, ADGRG1, KDM5B, COQ10A, TMUB1, EXOSC9, CIITA,
NMRAL1, EPHX2, DCAF16, PRKD2, GPRC5B, MBIP, ZNF792, PLSCR4, PGAP4, DNMT1, DLL3, NMB, CPD, CORO7-PAM16, GOLGA4, HEMK2, RPS4X, PYGL, GEMIN2, DOT1L, ZNF658, MOGAT3, SNRPF, NOTO, MAP2K2,
COPS5, ELF2, RPF2, TBC1D13, CASKIN2, H3-3A, DNAJB1, CTSH, ZNF417, GTF2F2, RRAGC, TST, CISD1, IPO7, SPAG4, PRKCH, HYAL4, KRT7, DRAM1, KDM3A, OGFOD2, IPO11, WDR35, SRCAP, KCNAB2,
RAB35, RAD50, ICAM1, ACSL6, ZNF213, PDIA3, REX1BD, CYB561, TANGO6, KDM1A, ZDHHC1, TRAPPC13, NPY1R, GET1, ZNHIT2, ASTE1, MRFAP1L1, PDK4, RPL7A, PDE8A, HGFAC, RHEX, NXPH3, ACOT7, PYY,
IFFO2, GRIK4, CCNG2, ANO9, MST1, MID1IP1, GNAT1, GBA1, ZBTB33, COPS2, RTTN, POLR3K, OTUD6B, DSP, SNU13, TRIM74, ETV5, LSAMP, HNRNPUL1, SOCS4, UBR3, CCT7, FBXO2, NUP42, STAG2,
NDUFAF3, BEST1, VCPKMT, CUL4A, EFCAB10, GTF3C3, SMIM26, RAB33B, ITGB1BP1, AZGP1, NEK7, PUS10, NOC3L, H2BC4, FABP3, IL4R, CNTNAP1, TESC, ARSK, MINDY2, KATNA1, GSTO1, FKSG59, KLHL20, FOXN3,
CRYM, CASP3, CCDC85A, PLCXD2, VWC2L, RNASE11, SMARCAD1, APOL6, TGFBR3, CCDC18, TEX14, LONP2, IGLV1-51, RAD1, CEP350, ZNF766, POLN, NEMP1, GORASP1, CREB3L3, APOOL, SLC25A34, RNF43, HIC2, COG7,
SKIC3, TMEM245, POC5, ARG1, PGS1, TCEA2, PIH1D2, LNP1, USP39, CFAP74, CWC22, APBB2, RPL39, SEMA4B, PDP2, ANKEF1, FRMD5, DDX1, NKD1, RPS8, BBS4, APBA1, PDE12, ST3GAL2, EMG1,
RAD54L, LTN1, KCNJ11, NSUN3, GSTA4, ACOX1, PNN, LZIC, IARS1, FZD1, CUL3, TYRO3, CXXC5, GUK1, BSG, APOBEC3C, SLC26A6, TRMT11, VWA7, SLC16A5, CRISPLD2, WDR18, CBLN3, BEST3, ZNF414,
PSMD1, NSMCE1, CSHL1, RPS7, PHKA2, ZNF805, ZNRD2, GALNT2, NHERF1, ODAD4, PSRC1, ZNF280B, KDSR, ADGRG3, SPSB2, TMEM169, GRN, VPS41, ANKRD20A3P, PRADC1, ZNF878, TF, UROS, TRGV11, RNF220,
EVI5, LCMT1, ZC3H11A, ADNP, RNF130, NDRG3, TMED2, PRCC, TMEM170B, ZNF136, CEP76, PTAFR, WDR45B, LDAH, XPO7, DYNLT4, EEF2, DYM, MTERF4, COX18, SPIN4, CASC3, SRPK1, TACO1, PLEC,
IL6, ZNF121, RP2, NECAP2, SLC36A1, NUTF2, FUCA1, INCENP, GEMIN8, LACTB, MCU, TAF3, BMPR1A, SVIP, SMG8, MTRF1, LYSMD4, CYTH4, ZDHHC8, FERMT3, XPO6, LGI4, SEPSECS, DTD1, NOL7,
DNAJC1, HS3ST2, SLC51A, SPIN1, SLC4A5, MARK4, GGA3, ADPGK, IFI27L1, NIBAN2, MAP3K10, TMEM68, FLRT3, NCSTN, GINS1, GLRA1, JMJD7, ROCK1, TAF1B, SGO2, SYBU, FAM43A, SF3A3, HYOU1
